Organism: Homo sapiens
Source: Enrichr library Rummagene signatures
Set type: gene sets mined from supplementary tables of open-access papers
Resource: https://rummagene.com/

Labelled up (15):
IFITM2, IFITM3, MUC20, PTPRN, RAB26, RASSF9, RGS3, RILP, SPNS2, SPTBN4, STAP2, TESC, TRIM6, VWC2L, WFS1

Gene set: PMC6547541-13059 2019 1713 MOESM2 ESM.xlsx-Eig UP-Unnamed 33
Study: PMC6547541
